Transcription factor: FOXH1 (forkhead box H1)
Species: Homo sapiens
Database: ChEA3 tissue library, liver
Content: genes co-expressed with the factor in samples of this tissue

Co-expressed genes (300):
CR392000.1, RNF138P2, RP11-330L19.1, SERBP1P3, NSG2, AC073610.5, GU182343.1, RPS17P8, AL513523.1, AL513523.2, LDLRAD2, OR4L1, BGLAP, RP3-399J4.2, YES1P1, RP11-283C24.2, NSUN5P2, RP11-388M20.7, CRYBB2, ERAS, RP13-444K19.1, HMGN2P19, RHOXF1, RP11-447H19.4, KRTAP5-9,
RP11-379B18.1, RP11-649E7.8, FAHD2B, KRTAP10-8, CTC-431G16.3, TRGV11, RP1-223H12.5, CYP2C59P, RP3-486D24.1, RPSAP69, MSRB1P1, AGER, MST1L, RP11-460I13.6, AC012493.1, RP9, WASHC1, COX6CP7, CYP2C60P, RP11-259G18.2, PLAC8L1, CTB-96E2.2, SNRPGP14, OR7E87P, RP11-399N22.3,
C3orf36, RP5-882O7.1, ERP29P1, RP11-151H2.3, RP11-1100L3.4, RPL12P40, CT45A11P, SPAG8, RP11-753C18.8, TBC1D3G, OR5G5P, SHC2, RP11-550C4.4, TMEM200B, CTD-3162L10.5, RP11-261B23.2, SEPTIN14P21, RP11-216M21.4, RP11-377K22.2, KAAG1, FTH1P19, RP11-162O14.1, RP11-162O14.2, RPL36AP51, TMSB10P2,
RRH, LTO1, TNP1, TRIM60P19, IGLL3P, DRD5, OR9A4, RP11-476M19.1, PHF1, CLDN22, AC000089.3, RP11-725G5.3, RP11-332E4.1, ATP6V1G2, EMILIN3, PPP2R3B, RP4-771M4.2, RP11-715G15.2, CTD-2323K18.2, HMGN2P15, RPL39P18, LENG9, ORC6, DDX56, ANKRD23,
SLC16A14P1, ZSCAN5DP, OR5B12, CBX1P1, LRIT3, NENF, MTND1P27, PRPF40B, VN1R46P, RP11-697E2.9, MTCO1P3, DRC11, ANKS3, UCN3, CRYGS, TCEA1P3, PDE4DIPP1, EIF3KP3, RPS2P35, RP11-348H3.4, TSSK1A, RP11-241F15.1, RPL9P3, COMMD4, COQ6,
CLUL1, MRPS21P2, AC007551.2, CICP5, PCNPP4, RP11-461O14.3, HMHB1, AC018641.7, WASH3P, AC139085.2, KRTAP5-10, SLC35G5, CDH12P2, TCAP, AC005363.9, NPM1P27, TMEM74B, SMPX, RP4-604A21.1, RPSA2, CRYBB3, RP11-119H12.1, RPS3AP1, WIPI2, PTGDR2,
OR7E158P, RPL34P27, CHKA, SOCS5P2, HDGFP1, MRPL20P1, TBC1D3H, GOLGA6L10, RP11-44M6.3, RP11-471L13.3, CTD-2213F21.1, AC011998.4, RP11-234P3.4, RAB24, AC008759.1, ANKK1, COX4I2, DMKN, RP11-718B12.1, RP3-405J10.2, RPL7P22, CHEK2, KRTAP10-4, NPFF, RP11-161H23.8,
RP5-1053E7.3, ZNF587P1, NANOGNB, STKLD1, TOP6BL, RPL31P35, RP11-490K7.4, RPL37P25, AC079150.2, ATP5MC1P4, ZNF3, VANGL2, CTD-2218G20.1, OR5AO1P, C3orf62, C11orf96, CAPZA3, USP9YP28, ZSCAN10, HMGN2P40, AP4M1, RPL23AP67, AC092933.3, TOP1P1, PPIAP3,
RP1-52D1.1, RP11-383G6.4, RPL31P3, AC004985.12, HSPE1P18, FAHD2CP, RP11-355O1.7, RP11-445O16.2, RP11-390F4.2, TMEM270, CEMP1, OR5G3, TIMM9P2, RP11-109N23.6, RP11-157L3.9, RP11-598O8.1, CIMAP1C, RP11-87C12.2, CTC-575D19.1, CYCSP28, RP11-168J18.6, RP11-466J24.1, CCDC154, ADAMTS16, RP11-266E8.2,
TXNP2, RP11-973N13.2, RP11-136I13.2, EIF3KP1, OR13J1, ZNF18, CSNK1E, LMBR1L, PJVK, TMEM178A, ELAVL1, RBPJP6, SLC5A2, PHF14, RP11-583F2.1, ARL4AP2, MBL3P, RP11-331N16.1, AC104843.4, KCNH8, RP13-177J6.3, RP11-203F10.6, SPMIP5, URGCP, MORF4L1P4,
RP5-1052M9.1, IGDCC3, RP11-49C9.2, MUTYH, RP4-717I23.2, ENPP7P9, RP11-390K5.1, RPL7P18, AC073072.7, CCL7, RP4-581O6.1, EQTN, RP11-613F7.1, RP9P, SKP1P1, AC006445.7, PTPN5, SELENOV, RPL39P5, SETP9, RP11-322E11.1, CTD-3105H18.5, RPSAP19, FO538757.1, LRRC52,
RP11-577H5.1, MSS51, OR51AB1P, NUTF2P6, CA5BP1, RPS17P5, LACRT, RP11-57B24.1, RPS20P35, SMCO2, SPATA12, NUDCD3, RPL9P18, LOC401913, RP11-331G2.6, PPP6R2P1, RP11-326I11.1, AC132008.1, ABRA, WDR83, FAM90A17, CCDC187, CLDN9, AC079781.5, DNAJC19P5
